Organism: Candida albicans SC5314
Source: Gene Ontology annotations
Aspect: molecular function
Evidence codes: IEA electronic annotation

Genes annotated directly (1):
- CAALFM_C403700WA (uncharacterized protein): enables, IEA

GO term: L-isoleucine transmembrane transporter activity
Enables the transfer of L-isoleucine from one side of a membrane to the other. L-isoleucine is (2R*,3R*)-2-amino-3-methylpentanoic acid.
Identifier: GO:0015188
Parent terms: is a neutral L-amino acid transmembrane transporter activity; is a L-amino acid transmembrane transporter activity; is a branched-chain amino acid transmembrane transporter activity
